uracil import across plasma membrane
Dictyostelium discoideum, Gene Ontology annotations

The directed movement of uracil from outside of a cell, across the plasma membrane and into the cytosol.

Identifier: GO:0098721
Synonyms: uracil import into cell
Parent terms: is a import across plasma membrane; is a uracil transmembrane transport
Aspect: biological process
Evidence codes: IBA biological aspect of ancestor

Genes annotated directly (2):
- DDB_G0285299 (xanthine/uracil permease family protein): involved in, IBA
- DDB_G0277515 (xanthine/uracil permease family protein): involved in, IBA
